GO term: tyrosinase activity
Species: Macaca mulatta
Database: Gene Ontology annotations
Description: Catalysis of the reaction: L-tyrosine + O2 = L-DOPAquinone + H2O. This reaction can use both monophenols (such as tyrosine) and catechols (o-diphenols) as substrates.
Identifier: GO:0004503
Synonyms: L-tyrosine monooxygenase activity; monophenol monooxygenase activity; monophenol oxygenase
Parent terms: is a oxidoreductase activity, acting on paired donors, with incorporation or reduction of molecular oxygen, another compound as one donor, and incorporation of one atom of oxygen
Aspect: molecular function
Evidence codes: IBA biological aspect of ancestor; IEA electronic annotation

Genes annotated directly (2):
- TYRP1 (tyrosinase related protein 1): enables, IBA; IEA
- TYR (tyrosinase): enables, IEA; IBA
